Organism: Pseudomonas aeruginosa PAO1
Source: Gene Ontology annotations
Aspect: biological process
Evidence codes: IBA biological aspect of ancestor; IEA electronic annotation

Genes annotated directly (1):
- rho: involved in, IEA; IBA

Genes annotated directly: involved in, IEA (4):
nusA nusB nusG PA4877

GO term: DNA-templated transcription termination
The completion of transcription: the RNA polymerase pauses, the RNA-DNA hybrid dissociates, followed by the release of the RNA polymerase from its DNA template.
Identifier: GO:0006353
Synonyms: DNA-dependent transcription, termination; DNA-templated transcription, termination; termination of DNA-dependent transcription; termination of transcription, DNA-dependent
Parent terms: is a RNA biosynthetic process; part of DNA-templated transcription
